CTB-31O20.6
Homo sapiens, miEAA, NPInter mature

microRNAs (5):
- hsa-miR-296-3p
- hsa-miR-328-3p
- hsa-miR-6893-3p
- hsa-miR-760
- hsa-miR-876-5p
